Organism: Homo sapiens
Source: ChEA3, Enrichr query co-occurrence library
Content: the 300 genes that most often appear with the factor in gene lists submitted for enrichment analysis

Co-occurring genes (298):
NCOA3, BHLHE40, SLC38A2, EGR1, DDIT4, JUN, PXDN, HOOK2, MYC, DDR2, HIF1A, TRAF3, LCOR, DUSP6, FOS, MCL1, KLF6, SGK1, RGS2, AURKB, HNRNPU, DUSP12, TXNIP, ZFP36L1, ITM2C,
CTDSP2, EPRS1, GNPDA1, IRS2, CLIC4, THBS1, CEBPB, BASP1, PDPK1, PFKFB3, HSPA8, KLF10, VIM, CCN2, IER3, CITED2, NFKBIA, FEM1C, TRIB1, HSPH1, STAT1, ETS1, SOX4, MELTF, NAMPT,
BCL6, KLF4, FNDC3B, ERRFI1, DHX15, PHLDA1, PRNP, ID3, SLC22A5, ID2, GADD45A, IRF2BP2, ABCA1, PIK3R1, HHAT, NFIL3, BTG1, MARCKSL1, POLR1G, SLC7A5, FOXO3, LRIG1, JARID2, CDC42EP3, ARID5B,
TFRC, CDKN1A, DNPEP, CDK6, NR3C1, SP3, UGCG, DDX21, S100A10, TOB1, ZNF217, CCN1, ANXA1, PTP4A1, HNRNPA2B1, ZFP36L2, MRPS7, IVNS1ABP, PKN1, ENC1, TNFAIP3, LPP, ACTB, PTGS2, ATP1B1,
ATF3, KLF7, MAFB, SLC2A3, JMJD1C, OSBPL8, CD44, CPEB4, NUFIP2, RHOB, LBR, VCAN, IL6ST, CHD1, NIBAN1, MBNL1, TIPARP, SLC20A1, ZNF148, POLR1B, ADM, AGO2, CEMIP2, HSPB1, YWHAZ,
MARCKS, SMAD7, AHNAK, ACTN1, JUNB, SERPINB8, IRF1, TOP2A, CXCL8, CREB1, RTN4, PARP1, CCND1, PRKCSH, CHSY1, DLEC1, VEGFA, ENAH, DDX3X, DDX17, CEBPD, HSP90AB1, LAMC1, HOOK1, DUSP5,
QKI, ACSL1, PMAIP1, DEK, SLC4A7, INSL6, AHR, BCLAF1, SLC25A21, SLC16A1, WSB1, B3GNT2, CXCR4, GADD45B, KPNA2, SLC38A1, FOXN2, SLC7A11, DNAJA1, ETS2, BTG2, ID1, LDHA, STAT3, CTSB,
CD55, EFNA2, FN1, DPYSL2, NDRG1, ZFP36, MRPS12, ZNF644, ARID1A, RAB8B, MKNK2, COLEC11, HSPA5, SERBP1, ASAP1, LMO4, GNA13, SLC2A1, TCF7L2, SDCBP, ITGB1, ALCAM, DDX5, ARRDC3, RYBP,
FOSL2, MLF2, ACTG1, SRCAP, MTHFD2, NRIP1, LONP1, TP53INP1, GLUL, TNPO1, AZIN1, XBP1P1, SOD2, SLC39A10, PLPP3, CBFB, OSER1, LGALS1, NUCKS1, NFE2L2, CAV1, MAT2A, SERPINE1, CEP170, MTF2,
SRSF7, PSAT1, SKIL, NRP1, SPARC, FTH1, PLPPR3, ADAR, PDE4B, GJA1, AMD1, IFRD1, TGFBI, MXI1, HMGCS1, JUND, NR4A2, NAP1L1, HMOX1, MYH9, SOCS3, ENO1, TAOK1, SRSF1, ELL2,
RUNX1, RRM2, RBMS1, GBP2, IER5, LDLR, PKM, YY1, DDOST, G3BP1, PABPC1, TGIF1, IFI16, B2M, HMGB2, CTNNB1, EPAS1, ZEB1, KIF5B, AHCTF1, BAG3, PRRC2C, RND3, NEK7, MRTFA,
CCNG1, NFIB, INSIG1, RDX, RAB31, MAN2A1, ZEB2, BIRC3, TNS3, NUP153, KLF9, S100A6, FAM107B, TOP1, SMC4, PITRM1, TBL1XR1, DUSP10, MCM3, UHMK1, PLK2, CELSR1, YTHDF2

Transcription factor: ZNF281 (zinc finger protein 281)
